Organism: Homo sapiens
Source: Enrichr library GeDiPNet 2023
Set type: genes associated with a disease
Resource: http://gedipnet.bicnirrh.res.in/

Genes (14):
XPA, RAX, IRF6, BCOR, ERCC2, DDB2, ERCC4, RIPK4, FREM2, XPC, NAA10, ERCC5, TP63, ERCC3

Gene list: Congenital Ankyloblepharon
